Organism: Homo sapiens
Source: ChEA3 tissue library, endocrine glands
Content: genes co-expressed with the factor in samples of this tissue

Co-expressed genes (300):
RP11-229P13.2, ZNF556, MINAR2, AC156455.2, RNF157, RSKR, PPIL6, TMEM130, XKR4, AL354828.2, BSND, ZNF382, CFAP92, AC005281.1, MSH5, IGHVII-30-43, PNLIPRP1, FBXO48, ZBTB8B, KLHL33, C5AR2, LANCL3, MIR9-1HG, PGBD4, RP5-1000K24.2,
NPFFR1, MYO18A, FAM227A, ABCB9, FAM221A, RP11-339B9.1, GABPB2, RP11-38O23.4, INHBE, SLC35E3, KLHL6, ZNF850, CTB-134H23.3, ZNF527, RP11-777J24.1, CCL5, NPC1L1, SPACA6, SEC14L4, RP11-473P24.2, METTL2A, LRRC57, MGC2752, BCDIN3D, ZFR2,
MPV17L, GEMIN2, ZNF7, THOC5, GJD2, PODNL1, HNRNPA1P54, SHH, MLKL, TMC7, RP11-307A17.2, ERCC4, TUBGCP4, GRM3, ZNF419, TRIM46, TTYH1, ZNF383, AP005901.1, RAB42, PEAK3, METTL16, IHO1, ZNF793, CCL16,
SHOX, ZC3H12D, ZNF26, RNASEK-C17orf49, RP3-403A15.5, MPP4, SLC24A2, LILRA5, ZNF619, DOCK8-AS1, KCNA7, NPM1P40, OPRD1, FOXI3, CNOT9, AK7, ZNF397, LA16C-431H6.6, NEUROD2, ARL11, ZNF599, RP11-294O2.1, ITK, MYADML, MS4A10,
SCLY, AC136289.1, RP11-515E23.1, RGMA, TBC1D30, GPR157, CTC-281F24.3, FAM177A1, LCMT2, AP003068.18, FFAR2, IGHVII-44-3, FAM161A, ABHD1, NLRC3, NANOG, MRI1, DNMT3A, CDHR4, RP5-961K14.2, CARD14, ZNF557, C5AR1, CADPS, FLACC1,
SDR42E1, MED15P9, C5orf63, MTCO1P2, CTRC, TMEM213, MTND1P9, SLC4A1, ZNF114, RP11-310N16.1, PTGR2, ZNF843, ZBP1, PPM1K, CMC2, IFT22, PHACTR3, SPN, HMGB1P8, PAQR7, LRRC69, AC092933.4, GPALPP1, TFR2, C20orf144,
ZNF583, PLAG1, RHBG, PSMG4, RP4-701O16.5, LRRC28, AC098614.2, RAD52, SCIN, AUNIP, AC006509.7, EFCAB5, MAS1, RP11-44D5.1, REXO1L1P, BCL11A, NPM1P18, GFOD1, CTD-2521M24.4, VTI1A, FMO3, RNF152, AC004057.1, AP2S1, SLC36A3,
CHST12, RAD51D, XXBAC-BCX105G6.12, SLC29A4, NEUROD1, LHFPL5, RPL3P2, BTN3A2, POU2AF1, PSPN, UPB1, PRRT2, GNRHR2, RP1-228H13.1, ALOX15, RP11-613F7.1, GPM6A, POLR3K, KB-1980E6.2, APOBEC3D, C16orf54, LDHAL6A, RP11-61L23.2, SCNM1, RP13-198D9.4,
KIRREL3, ANKS1B, MARCKSL1P2, PAN3, RP11-57C19.2, RPAIN, RP11-7D5.2, SHISAL2A, CNR2, NETO2, DNAJC18, ZNF19, TMEM169, SLC52A1, PDE6A, NIFKP4, DPP6, SPATA31C1, FAM124A, IRF5, GOLGA6L1, RBM22P2, ZNF724, CTC-543D15.1, CYP3A43,
ATP5F1E, HERC2P5, HERC2P8, NDUFB6, TMEM239, RP11-846F4.6, IRGM, HAT1, BTBD7P1, CASP10, HAP1, WDR12, BNIP3P28, NSRP1, POU5F2, RP4-803A2.1, H3P36, RP11-467J12.4, CTD-2542C24.2, RCSD1, AP4S1, RAB3IP, GIPC2, PDZD7, GTF2IP11,
SLC6A4, SPACA9, ACTR10, SAG, KLHL30, CD3G, GP2, ZNF66, MRPS17P1, HEPACAM, MTCO2P2, KRT42P, HRG, MED19, RPL7P47, IDO2, PPM1N, LLPH, CPT1C, ANKRD1, HSP90AB7P, SLC25A48, RP11-9D8.1, METTL22, GAPDHP62,
RP11-154D6.2, PRSS27, TYRO3, USP8, RP11-111F16.2, TMEM116, ZNF570, KAT7, FSD1, TMPRSS7, RPS27P29, RPS3AP5, MROH7-TTC4, SCIMP, ST13P15, VWA5B1, TMEM78, EEF1GP7, ZNF302, MKNK1, SLITRK2, FAM47B, IL5RA, TERF2, ARID3A

Transcription factor: TCF23 (transcription factor 23)
